# paralogue

Organism: Homo sapiens
Source: Harmonizome dataset GeneRIF Biological Term Annotations
Set type: biological term
Association: gene-biological term associations from literature-supported statements describing functions of genes
Measurement: association by literature curation

Genes (8):
- TIGD3 (tigger transposable element derived 3)
- CBFA2T3 (CBFA2/RUNX1 partner transcriptional co-repressor 3)
- DYSF (dysferlin)
- MCUB (mitochondrial calcium uniporter dominant negative subunit beta)
- MYOF (myoferlin)
- ZBTB47 (zinc finger and BTB domain containing 47)
- CLTC (clathrin heavy chain)
- SENP6 (SUMO specific peptidase 6)
